HOXD3 (homeobox D3)
Homo sapiens, TFLink, small- and large-scale evidence

Targets (5):
- ITGB1 (integrin subunit beta 1)
- PLAU (plasminogen activator, urokinase)
- ITGA5 (integrin subunit alpha 5)
- ITGB3 (integrin subunit beta 3)
- ITGAV (integrin subunit alpha V)
